microRNA set: GO0033690 positive regulation of osteoblast proliferation
Species: Homo sapiens
Database: miEAA, miRWalk GO mature

microRNAs (15):
hsa-miR-124-3p, hsa-mir-1258, hsa-miR-1258, hsa-miR-142-3p, hsa-miR-148b-3p, hsa-miR-155-5p, hsa-miR-192-5p, hsa-miR-196a-5p, hsa-miR-205-5p, hsa-miR-215-5p, hsa-miR-26b-5p, hsa-miR-30a-3p, hsa-miR-32-5p, hsa-miR-335-5p, hsa-miR-615-3p
